nephrotic syndrome type 23
Mus musculus, Alliance of Genome Resources disease annotations

A familial nephrotic syndrome characterized by onset of proteinuria in the first or second decade of life, mesangial hypercellularity, focal segmental glomerulosclerosis, and effacement of podocyte foot processes that has material basis in homozygous or compound heterozygous mutation in the KIRREL1 gene on chromosome 1q23.1.

Identifier: DOID:0112266
Synonyms: KIRREL1-RELATED CONDITION; NPHS23
Parent terms: is a autosomal recessive disease; is a familial nephrotic syndrome
Evidence codes: IEA electronic annotation

Associated genes (1):
- Kirrel1 (kirre like nephrin family adhesion molecule 1): implicated via orthology, IEA based on KIRREL1 (Hsa)
